# Rbpjl

Organism: Mus musculus
Source: miEAA, TransmiR Transcription factors precursor

microRNAs (53):
mmu-mir-7027, mmu-mir-6959, mmu-mir-12203, mmu-mir-1958, mmu-mir-26b, mmu-mir-511, mmu-mir-7001, mmu-mir-3971, mmu-mir-1191a, mmu-mir-6995, mmu-mir-6939, mmu-mir-7065, mmu-mir-6954, mmu-mir-7056, mmu-mir-27b, mmu-mir-7240, mmu-mir-6969, mmu-mir-12186, mmu-mir-3473g, mmu-mir-6984, mmu-mir-331, mmu-mir-697, mmu-mir-6394, mmu-mir-3066, mmu-mir-375,
mmu-mir-7004, mmu-mir-7231, mmu-mir-12182, mmu-mir-5104, mmu-mir-7043, mmu-mir-6900, mmu-mir-138-2, mmu-mir-684-2, mmu-mir-709, mmu-mir-24-1, mmu-mir-6905, mmu-mir-23b, mmu-mir-12194, mmu-mir-6967-1, mmu-mir-6911, mmu-mir-3084-1, mmu-mir-3569, mmu-mir-3062, mmu-mir-5136, mmu-mir-7674, mmu-mir-6907, mmu-mir-7237, mmu-mir-7076, mmu-mir-3094, mmu-mir-339,
mmu-mir-7073, mmu-mir-7069, mmu-mir-7024
